Set: 19855078-TableS3d
Species: Homo sapiens
Database: Harmonizome dataset GeneSigDB Published Gene Signatures
Study: PMID:19855078
Link: http://genesigdb.org/genesigdb/signaturedetail.jsp?signatureId=19855078-TableS3d
Set type: PubMedID
Association: gene-PubMedID associations by PubMedID of publication reporting gene signature
Measurement: association by data aggregation

Genes (16):
- KLF10 (KLF transcription factor 10)
- ANKRD42 (ankyrin repeat domain 42)
- CTNNBIP1 (catenin beta interacting protein 1)
- FBXW2 (F-box and WD repeat domain containing 2)
- DDX27 (DEAD-box helicase 27)
- YAP1 (Yes1 associated transcriptional regulator)
- PRDM12 (PR/SET domain 12)
- CDH3 (cadherin 3)
- NRTN (neurturin)
- LAMB1 (laminin subunit beta 1)
- TBX2 (T-box transcription factor 2)
- B3GNT1
- TIPE1 (TNF alpha induced protein 8 like 1)
- ACVRL1 (activin A receptor like type 1)
- CLBA1 (clathrin binding box of aftiphilin containing 1)
- PEAK3 (PEAK family member 3)
